Organism: Danio rerio
Source: FishEnrichr library GO Biological Process 2018
Set type: genes annotated to a Gene Ontology biological process

Genes (53):
acd, actn2b, adgrg6, ankrd6b, birc5a, birc5b, cacybp, ccm2l, crip1, crip2, csad, cyp26a1, erp44, fabp3, fryl, gata2a, gata2b, ghrl, gins3, heg1, hey1, hey2, heyl, jupa, kif20a,
leo1, lmo7b, mbnl2, mef2aa, pak1, popdc2, popdc3, pou4f1, pou4f2, prkci, raf1a, ruvbl1, ruvbl2, setd5, smyd3, snrpd1, sox9a, sox9b, stk24b, stk25a, syne1b, tal1, tbx5a, tbx5b, tnni1b,
ubiad1, wnt4, ywhag1

Gene set: ugdh
